7-Methoxycoumarin
Homo sapiens, DSigDB

Evidence: text mining of abstracts

Genes named with it (9):
- CD44 (CD44 molecule (IN blood group)): PMID 23633482, 23288481, 22541325, 22227408, 24078641, 23484050
- CYGB (cytoglobin): PMID 23886573, 21435388, 23306165, 20599500, 24255116
- GYPE (glycophorin E (MNS blood group)): PMID 22912433, 22492655, 22492655, 23875253, 22669039, 24631340
- HAS1 (hyaluronan synthase 1): PMID 22695958, 22695958, 24173405, 22113945, 20488939, 24043232
- HAS2 (hyaluronan synthase 2): PMID 23594483, 23594483, 22695958, 23493399, 21387290, 22113945
- HAS3 (hyaluronan synthase 3): PMID 22695958, 23124556, 22654110, 21429221, 20488939, 24043232
- UGT1A10 (UDP glucuronosyltransferase family 1 member A10): PMID 24066723, 23306165, 20657500, 20657500, 20657500, 22265884
- UGT2B15 (UDP glucuronosyltransferase family 2 member B15): PMID 23016456, 22957438, 20657500, 22265884, 21245288
- UGT2B7 (UDP glucuronosyltransferase family 2 member B7): PMID 22669039, 20304966, 24631340, 21856742, 21284263, 23948605
